GO term: protein phosphatase type 2A complex
Species: Mus musculus
Database: Gene Ontology annotations
Description: A protein complex that has protein serine/threonine phosphatase activity that is polycation-stimulated (PCS), being directly stimulated by protamine, polylysine, or histone H1; it constitutes a subclass of several enzymes activated by different histones and polylysine, and consists of catalytic, scaffolding, and regulatory subunits. The catalytic and scaffolding subunits form the core enzyme, and the holoenzyme also includes the regulatory subunit.
Identifier: GO:0000159
Synonyms: PP2A complex
Parent terms: is a protein serine/threonine phosphatase complex
Aspect: cellular component
Evidence codes: IBA biological aspect of ancestor; IDA direct assay; IEA electronic annotation; ISO sequence orthology; ISS sequence or structural similarity

Genes annotated directly (14):
- Ppp2r5c (protein phosphatase 2, regulatory subunit B', gamma): part of, IEA; ISS; IBA; ISO
- Ptpa (protein phosphatase 2 protein activator): part of, ISS; IBA; IEA; ISO
- Ppp2r1b (protein phosphatase 2, regulatory subunit A, beta): part of, IBA
- Ppp2r2c (protein phosphatase 2, regulatory subunit B, gamma): part of, IEA; IBA
- Ppp2r5d (protein phosphatase 2, regulatory subunit B', delta): part of, IEA; ISO
- Ppp2r3d (protein phosphatase 2 (formerly 2A), regulatory subunit B'', delta): part of, IDA PMID:27998980; IBA
- Ier5 (immediate early response 5): colocalizes with, ISS; IEA; ISO
- Ppp2ca (protein phosphatase 2 (formerly 2A), catalytic subunit, alpha isoform): part of, IDA (part of brain) PMID:16717086; IEA; ISO; ISO PMID:19029245
- Ppp2cb (protein phosphatase 2 (formerly 2A), catalytic subunit, beta isoform): part of, IDA (part of brain) PMID:16717086
- Nkd1 (naked cuticle 1): part of, IEA; ISO
- Ppp2r2a (protein phosphatase 2, regulatory subunit B, alpha): part of, IDA PMID:39003739; IEA; IBA; ISO
- Ppp2r2d (protein phosphatase 2, regulatory subunit B, delta): part of, IDA PMID:39003739; IEA; ISS; IBA
- Ppp2r3a (protein phosphatase 2, regulatory subunit B'', alpha): part of, ISO; IBA; IEA
- Ppp2r1a (protein phosphatase 2, regulatory subunit A, alpha): part of, IDA (part of brain) PMID:16717086; IBA; ISO

Genes annotated directly: part of, IEA; IBA; ISO (4):
- Ppp2r2b (protein phosphatase 2, regulatory subunit B, beta)
- Ppp2r5a (protein phosphatase 2, regulatory subunit B', alpha)
- Ppp2r5b (protein phosphatase 2, regulatory subunit B', beta)
- Ppp2r5e (protein phosphatase 2, regulatory subunit B', epsilon)
